Organism: Rattus norvegicus
Source: Gene Ontology annotations
Aspect: biological process
Evidence codes: ISO sequence orthology

Genes annotated directly (1):
- Tp53 (tumor protein p53): involved in, ISO

GO term: negative regulation of progesterone secretion
Any process that stops, prevents or reduces the frequency, rate or extent of progesterone secretion.
Identifier: GO:2000871
Parent terms: is a negative regulation of female gonad development; is a negative regulation of steroid hormone secretion; is a regulation of progesterone secretion
Regulates: negatively regulates progesterone secretion
